# post-mRNA release spliceosomal complex

Organism: Gallus gallus
Source: Gene Ontology annotations
Aspect: cellular component
Evidence codes: IBA biological aspect of ancestor; IEA electronic annotation

A spliceosomal complex that is formed following the release of the spliced product from the post-spliceosomal complex and contains the excised intron and three snRNPs, either U2 or U12, U5, and either U6 or U6atac.

Genes annotated directly (3):
- CRNKL1 (crooked neck pre-mRNA splicing factor 1): part of, IBA; IEA
- CWF19L2 (CWF19 like cell cycle control factor 2): part of, IBA; IEA
- SYF2 (SYF2 pre-mRNA splicing factor): part of, IBA; IEA

Genes annotated directly: part of, IEA (20):
- PRPF19 (pre-mRNA processing factor 19)
- SNRNP40 (small nuclear ribonucleoprotein U5 subunit 40)
- PPIE (peptidylprolyl isomerase E)
- SNRPB2 (small nuclear ribonucleoprotein polypeptide B2)
- EFTUD2 (elongation factor Tu GTP binding domain containing 2)
- DHX15 (DEAH-box helicase 15)
- PPIL1 (peptidylprolyl isomerase like 1)
- SNRPA1 (small nuclear ribonucleoprotein A')
- SNRPN (small nuclear ribonucleoprotein polypeptide N)
- CWC15 (CWC15 spliceosome associated protein homolog)
- SNW1 (SNW domain containing 1)
- PLRG1 (pleiotropic regulator 1)
- RBM22 (RNA binding motif protein 22)
- BUD31 (BUD31 homolog)
- BCAS2 (BCAS2 pre-mRNA processing factor)
- SNRPF (small nuclear ribonucleoprotein polypeptide F)
- SNRPD2 (small nuclear ribonucleoprotein D2 polypeptide)
- CDC40 (cell division cycle 40)
- SNRPGP15 (small nuclear ribonucleoprotein polypeptide G pseudogene 15)
- AQR (aquarius intron-binding spliceosomal factor)

Genes annotated directly: part of, IBA (4):
A0A8V0X8W5 SDE2 ISY1 CCDC12

Further genes annotated to more specific terms (1):
TFIP11

Identifier: GO:0071014
Parent terms: is a spliceosomal complex
Child terms with annotated genes: U2-type post-mRNA release spliceosomal complex (2)
